Organism: Homo sapiens
Source: ChEA3, GTEx co-expression library
Content: the 300 genes whose expression follows the factor's most closely across GTEx samples

Co-expressed genes (300):
RTL6, LYRM2, ARMC1, PHAX, ZNF583, OTUD6B-AS1, THAP10, ZNF470, ARL14EP, PEX12, NKIRAS1, VBP1, KIFBP, ZFR, MTMR9, TSLIG3B, GNPDA2, NKAPD1, ZNF542P, FBXW11, TRIM23, SMIM8, ASB1, ZNF285, RPRD1A,
RABEP1, DNM1L, COPS8, NGRN, ZNF772, KBTBD6, NCBP2, BCDIN3D-AS1, MRPL50, ACTR6, VAPB, GTF2H5, ZNF271P, LIG4, UBE2V2, FAM168B, GSPT2, ASF1A, CHST10, PRKD2, PTPN11, FSD1L, CGRRF1, SNHG33, TBC1D10A,
BRMS1L, H2AZ2, SMIM13, SNAPC5, PPP1R3F, GDF11, RNPEP, AP4S1, PARK7, ZFP37, TSPAN14, FAM50B, PFDN4, DFFA, MAP9, FERRY3, SOBP, DCLRE1A, G3BP2, MRFAP1L1, TAF13, LYRM7, NDUFAF4, ZFP1, ELP3,
AGGF1, HDHD2, SRR, NABP2, SCRN3, TRAPPC13, UBE2L3, NDUFA5, KIF1B, RNF20, ZFP82, EID2, COA5, HBS1L, KIAA0408, NF2, ATPAF1, DYNC1H1, ZBTB41, BMI1, TRIM44, LRP12, LINC02693, OPA1, ASNSD1,
MRFAP1, ZNF700, SACS, TMEM161B-DT, DIS3L, ZFYVE9, SNRNP25, F11R, EML3, COPS7A, MOCS2, NUDT3, HPF1, ALDH16A1, TARS3, VAMP8, TSEN15, HDDC2, UBQLN2, TTC7B, ZNF614, CLCN4, EEF1AKMT1, ZNF181, RBM18,
CD99L2, AASDHPPT, PNPT1, ZNF568, LMBRD2, BMERB1, DPH3, SPRYD7, SRP9, NAPRT, SLC25A5-AS1, CCDC25, DYNLL2, TERF2, PFN2, GET1, ACYP2, SLC25A46, NTPCR, BAZ1B, TSN, STAT6, STRAP, CCDC127, LINC00515,
NUCKS1, ZNF771, ZNF576, CWC27, GIN1, FAM168A, WBP4, GUSB, ZNF510, C2orf69, ZCRB1, BRD3OS, LINC01963, ZNF883, FAM217B, DENND5B, DCTN4, EFR3A, ZNF197, TTC1, FAM193B, MRPS17, UQCC6, POLR3F, TMEM126B,
BOLA3-DT, ZNF569, RNF41, GPRASP3, ZFHX4-AS1, MRPS14, ZNF132, TUBGCP4, SUGT1, SH2D3A, MEGF8, TTL, ZNF25, MTSS2, IRF3, CASP2, DNAAF9, RNF14, NXPE3, USP22, SKA2, CEBPZOS, ISCA1, PTBP1, PGBD1,
WSB2, UBFD1, ZNF302, APH1A, METTL2B, RPS6KC1, AMIGO1, SLC35B4, RBM34, PET117, ZNF420, TOGARAM1, HSPA13, CLN3, CTDSP1, TSLIG3A, ZNF566, CIPC, PCDH9, ZMAT3, AKTIP, MATR3, SLC30A9, NACC2, ZKSCAN2,
APOO, ZNF112, POMGNT2, ZNF518B, CISD1, NDUFAF8, MAPKAP1, METTL6, LOH12CR2, HINT3, NRCAM, YAE1, FMN2, DNAJC24, RAB30, EID2B, GNRHR2, THAP5, ANKRD46, LIN52, MKKS, PAIP2, FCGRT, LARS2, RNF135,
ZNF853, TAF9B, ICE1, ZNF547, DIPK1A, WDR7, IMMP1L, WASF3, RPS6KL1, KIF3A, RNASEH1-DT, MTCL3, OLA1, ZNF404, PNPLA8, ATPSCKMT, TATDN3, PPP3CB, LINC01285, OCIAD1, CTNND1, ZNF32, ZBTB47, C1orf216, CHM,
RABL3, SCAMP2, MAPT, APBB1, ARL3, FDX2, CAMTA1, TMEM179B, ZKSCAN8P1, ATG4C, NBEAL2, GCSH, KHDC1, MCM9, PSTK, ZNF501, ZNF843, PCDHGB2, UTP14C, ATXN10, KIAA0232, SKP1, MRPL35, EPM2A, VCF2

Transcription factor: MSANTD4 (Myb/SANT DNA binding domain containing 4 with coiled-coils)
